Organism: Xenopus laevis
Source: Alliance of Genome Resources disease annotations
Evidence codes: IEA electronic annotation

Associated genes (1):
- cited2.L (Cbp/p300-interacting transactivator, with Glu/Asp rich carboxy-terminal domain, 2 L homeolog): implicated via orthology, IEA based on CITED2 (Hsa)

Disease: atrial heart septal defect 8
An atrial heart septal defect that has material basis in heterozygous mutation in the CITED2 gene on chromosome 6q23.3.
Identifier: DOID:0110113
Synonyms: ASD8; atrial septal defect 8
Parent terms: is a autosomal dominant disease; is a atrial heart septal defect
